Organism: Mus musculus
Source: miEAA, miRTarBase mature

microRNAs (25):
- mmu-miR-1264-3p
- mmu-miR-340-5p
- mmu-miR-297b-3p
- mmu-miR-30e-5p
- mmu-miR-466d-3p
- mmu-miR-466e-3p
- mmu-miR-467g
- mmu-miR-377-3p
- mmu-miR-344d-3p
- mmu-miR-760-5p
- mmu-miR-466n-3p
- mmu-miR-362-3p
- mmu-miR-301b-3p
- mmu-miR-329-3p
- mmu-miR-466a-3p
- mmu-miR-425-5p
- mmu-miR-511-3p
- mmu-miR-410-3p
- mmu-miR-181a-5p
- mmu-miR-466i-3p
- mmu-miR-124-3p
- mmu-miR-466l-3p
- mmu-miR-669m-3p
- mmu-miR-344e-3p
- mmu-miR-342-3p

microRNA set: Slc7a11
